Gene set: MP_ABNORMAL_FAT_CELL_MORPHOLOGY
Species: Mus musculus
Database: MSigDB 2026.2.Mm, Mammalian Phenotype Ontology
Description: any structural anomaly of a fat-storing cell found mostly in the abdominal cavity and subcutaneous tissue of mammals
Exact source: MP:0009115

Members (249):
Abcg1, Abcg5, Abcg8, Abhd15, Abhd6, Acad8, Acer1, Acot11, Acot13, Adcy3, Adgra1, Adipor2, Aebp1, Agpat2, Agt, Agtr2, Agtrap, Aida, Akr1b7, Alkal2, Alkbh7, Alms1, Ank2, Ankrd26, Ap1s2,
Apmap, Apoe, Apol6, Aqp7, Arhgef11, Arid5b, Arrdc3, Arv1, Asap1, Atm, Bbs12, Bbs2, Bmal1, Brd2, Bscl2, Bub1b, C2cd5, C5ar2, Cav1, Cavin2, Cbl, Cby1, Ccdc3, Ccdc92, Ccl2,
Ccny, Cd209d, Cdkn1a, Cdkn1b, Cebpa, Cers6, Ces1d, Ces1g, Cidea, Cideb, Cidec, Clec11a, Clock, Clstn3, Cmklr2, Cnot3, Cnot6l, Coprs, Creb3, Crebbp, Crhr2, Crtc3, Csf2, Cspg4, Ctf1,
Cxcl14, Cyp19a1, Cyp4x1, Dlk1, Dmbx1, Dok1, Dusp1, E2f1, Ebf2, Eepd1, Ehd2, Eif6, Enpp1, Epg5, Eprs1, Ercc2, Esr1, Esrra, Fam13a, Fcor, Fen1, Ffar4, Fgf21, Fgl1, Fmo5,
Foxa3, Foxo6, Fto, G0s2, Gdf3, Gk5, Gm16364, Gnas, Gpd2, Gpr45, Gpr82, Hat1, Hdc, Hif1an, Hmga2, Hrh1, Id4, Ifrd1, Ifrd2, Igf2bp2, Il11, Insig1, Irx3, Itih5, Itprid2,
Jdp2, Jup, Kdm3a, Kl, Ksr1, Lclat1, Lcn2, Lep, Lepr, Lgals12, Lipa, Lipe, Lmna, Lncenc1, Lnpep, Lpin1, Lpin3, Lrp6, Ly6a, Lyplal1, Lztfl1, Maf1, Mapk8, Mark4, Mc2r,
Mc3r, Mfn2, Mfsd2a, Mir188, Mir22, Mir378a, Mir485, Mmp19, Mogat2, Mpzl3, Mrap2, Ncoa3, Ncor1, Ncor2, Ninj2, Nmu, Nos3, Npr3, Nr1h4, Nr2c2, Oma1, Opa3, Opn3, Or12d17, Pck1,
Pcna, Pde3b, Pgf, Pgrmc1, Phf2, Pik3c2a, Pik3c2g, Pik3ca, Pik3r1, Plaat3, Plac8, Plin1, Plin2, Plin3, Plscr1, Plscr3, Pnliprp1, Pnpla3, Pnrc2, Pomc, Pon3, Ppa1, Ppard, Pparg, Ppargc1a,
Ppargc1b, Prdx3, Prkag2, Prkg1, Prlh, Prox1, Ptpn1, Ptpn11, Rab18, Ralgapa1, Rapgef3, Rbl1, Reep1, Saa3, Samd4, Selenov, Serpina12, Serpina3c, Sertad2, Sik2, Sik3, Slc2a4, Sln, Snap25, Snrk,
Sorbs1, Spart, Sprtn, Sra1, Sugct, Taf7l, Tbc1d4, Tchp, Tgfb1, Tlr2, Tlr4, Traj18, Trib1, Trpv1, Twist2, Tyk2, Wdr13, Wdtc1, Wwtr1, Zbtb22, Zfp217, Zfp251, Zfp467, Zfp516
